# cytoplasmic exosome (RNase complex)

Organism: Schizosaccharomyces pombe
Source: Gene Ontology annotations
Aspect: cellular component
Evidence codes: IBA biological aspect of ancestor; ISO sequence orthology

A ribonuclease complex that has 3-prime to 5-prime processive hydrolytic exoribonuclease activity producing 5-prime-phosphomonoesters. Participates in a multitude of cellular RNA processing and degradation events preventing nuclear export and/or translation of aberrant RNAs. Restricted to processing linear and circular single-stranded RNAs (ssRNA) only. RNAs with complex secondary structures may have to be unwound or pre-processed by co-factors prior to entering the complex, esp if the 3-prime end is structured.

Genes annotated directly (1):
- csl4 (exosome subunit Csl4): part of, ISO; IBA

Genes annotated directly: part of, IBA (9):
- dis3 (3'-5' exoribonuclease subunit Dis3)
- mtr3 (exosome complex component mtr3)
- rrp4 (exosome subunit Rrp4)
- rrp40 (exosome subunit Rrp40)
- rrp41 (exosome 3'-5' phosphorolytic exoribonuclease Rrp41)
- rrp42 (exosome subunit Rrp42)
- rrp43 (exosome subunit Rrp43)
- rrp45 (exosome subunit Rrp45)
- rrp46 (exosome subunit Rrp46)

Identifier: GO:0000177
Synonyms: cytoplasmic exosome (ribonuclease complex); cytoplasmic exosome multienzyme ribonuclease complex; prokaryotic exosome multienzyme ribonuclease complex
Parent terms: is a exosome (RNase complex); part of cytoplasm
